Organism: Caenorhabditis elegans
Source: WormEnrichr library GO Molecular Function AutoRIF Predicted zscore
Set type: genes predicted for the term from their co-expression with genes already linked to it

Genes (200):
adr-1, alg-2, amx-1, ani-1, ari-1.2, asd-1, atg-16.1, attf-2, atz-1, B0205.1, bath-9, baz-2, bet-2, bmk-1, bra-1, brc-1, brf-1, bub-3, C01G6.3, C02B10.4, C05D9.7, C06E1.1, C07D10.5, C17E4.20, C35E7.5,
C36B1.14, C39B5.2, C41D11.9, capg-1, capg-2, ccep-97, cdc-25.2, cdc-5L, cdk-1, cdk-4, cdl-1, cdt-1, cec-4, cec-5, cec-8, ced-4, ced-9, chd-3, chd-7, chdp-1, cht-1, citk-1, citk-2, cnt-2, coh-1,
cya-1, cyb-1, cyk-4, D1046.18, die-1, dnj-23, dpff-1, dpy-26, dpy-27, dscc-1, dsh-2, E02D9.1, EEED8.15, efl-1, ekl-4, elof-1, emb-5, epc-1, epg-2, epg-7, erh-2, F12F6.1, F16B12.6, F28H6.4, F33E2.5,
F36D3.1, F44F1.6, F48F7.6, F52D10.2, F54D5.5, fbxc-51, flh-3, fzy-1, gei-4, gfl-1, grp-1, ham-3, hcp-6, hda-3, hel-1, his-72, hlh-2, hmg-1.2, hrpa-1, hrpf-2, hrpr-1, hst-6, htz-1, icp-1, inx-2,
inx-3, isw-1, jhdm-1, jmjd-2, K04G7.1, kbp-2, kle-2, lag-1, let-418, lido-9, lin-15B, lin-35, lin-37, lin-53, lin-54, lin-65, lsd-1, lsy-12, lsy-2, lsy-22, M02D8.3, mcm-7, mdf-2, mdt-18, mig-14,
mis-12, mrg-1, nono-1, nrd-1, nrde-3, pabp-2, panl-3, pap-1, pbrm-1, pcmd-1, pcn-1, pen-2, pig-1, pix-1, pkn-1, pola-1, pqe-1, prp-8, R09F10.3, rad-54.L2, rfc-3, rif-1.1, rsp-2, rsp-4, rsp-6,
rtfo-1, sam-4, scc-1, sdc-1, set-1, set-10, set-21, sex-1, sftb-1, snfc-5, sop-2, spdl-1, spr-3, swan-1, swsn-1, swsn-2.2, swsn-4, swsn-6, swsn-7, swsn-9, sys-1, T05H10.4, T05H4.11, T07F10.3, T23C6.4,
T24B8.3, T26C12.3, tam-1, tba-1, teg-4, top-1, top-2, tost-1, tres-1, ubc-3, unc-37, utx-1, W05H9.2, xnp-1, xpo-1, Y42H9AR.4, Y4C6B.1, Y69A2AR.28, Y82E9BR.1, Y82E9BR.17, zen-4, ZK1053.4, ZK154.5, ZK484.3, ztf-29

Set: N-methyltransferase activity (GO:0008170)
